Organism: Homo sapiens
Source: Enrichr library lncHUB lncRNA Co-Expression
Set type: genes whose expression correlates most with the named gene across public RNA-seq samples
Resource: https://amp.pharm.mssm.edu/lnchub/

Genes (100):
- ACAT1 (acetyl-CoA acetyltransferase 1)
- ACO2 (aconitase 2)
- ACSS3 (acyl-CoA synthetase short chain family member 3)
- ADAMTSL1 (ADAMTS like 1)
- ANGPT1 (angiopoietin 1)
- ARL6 (ARF like GTPase 6)
- ATP10D (ATPase phospholipid transporting 10D (putative))
- ATP6AP2 (ATPase H+ transporting accessory protein 2)
- ATP6V0A4 (ATPase H+ transporting V0 subunit a4)
- ATP6V0C (ATPase H+ transporting V0 subunit c)
- ATP6V0D2 (ATPase H+ transporting V0 subunit d2)
- ATP6V1A (ATPase H+ transporting V1 subunit A)
- ATP6V1B1 (ATPase H+ transporting V1 subunit B1)
- ATP6V1D (ATPase H+ transporting V1 subunit D)
- ATP6V1E1 (ATPase H+ transporting V1 subunit E1)
- ATP6V1G3 (ATPase H+ transporting V1 subunit G3)
- BACE2 (beta-secretase 2)
- BSND (barttin CLCNK type accessory subunit beta)
- C4orf51 (chromosome 4 open reading frame 51)
- CFTR (CF transmembrane conductance regulator)
- CLCNKB (chloride voltage-gated channel Kb)
- CLDN8 (claudin 8)
- CLNK (cytokine dependent hematopoietic cell linker)
- CNTNAP5 (contactin associated protein family member 5)
- CR1L (complement C3b/C4b receptor 1 like)
- CYLC1 (cylicin 1)
- DGKI (diacylglycerol kinase iota)
- DMRT2 (doublesex and mab-3 related transcription factor 2)
- DUSP15 (dual specificity phosphatase 15)
- EPS8 (EGFR pathway substrate 8, signaling adaptor)
- ERP27 (endoplasmic reticulum protein 27)
- FOXI1 (forkhead box I1)
- FOXI2 (forkhead box I2)
- GALNT17 (polypeptide N-acetylgalactosaminyltransferase 17)
- GCOM1 (GCOM1, MYZAP-POLR2M combined locus)
- GPRC6A (G protein-coupled receptor class C group 6 member A)
- HAGHL (hydroxyacylglutathione hydrolase like)
- HEPACAM2 (HEPACAM family member 2)
- HSD11B2 (hydroxysteroid 11-beta dehydrogenase 2)
- INPP5J (inositol polyphosphate-5-phosphatase J)
- INSYN1 (inhibitory synaptic factor 1)
- KATNAL2 (katanin catalytic subunit A1 like 2)
- KIF13B (kinesin family member 13B)
- KIF21A (kinesin family member 21A)
- KLHL3 (kelch like family member 3)
- KLK15 (kallikrein related peptidase 15)
- KRTAP5-8 (keratin associated protein 5-8)
- LAMB4 (laminin subunit beta 4)
- LHX9 (LIM homeobox 9)
- LIN7A (lin-7 cell polarity scaffold A)
- LOC107983987 (small integral membrane protein 34B)
- LRRC14B (leucine rich repeat containing 14B)
- MOB1B (MOB kinase activator 1B)
- MUC20 (mucin 20, cell surface associated)
- MYRIP (myosin VIIA and Rab interacting protein)
- MYZAP (myocardial zonula adherens protein)
- NKX6-1 (NK6 homeobox 1)
- NNT (nicotinamide nucleotide transhydrogenase)
- NRG2 (neuregulin 2)
- NRG3 (neuregulin 3)
- NSUN7 (NOP2/Sun RNA methyltransferase family member 7)
- ODAD3 (outer dynein arm docking complex subunit 3)
- OGDH (oxoglutarate dehydrogenase)
- OGDHL (oxoglutarate dehydrogenase L)
- OR1L8 (olfactory receptor family 1 subfamily L member 8)
- OXCT1 (3-oxoacid CoA-transferase 1)
- PACRG (parkin coregulated)
- PARVB (parvin beta)
- PLA2G4F (phospholipase A2 group IVF)
- PLCG2 (phospholipase C gamma 2)
- PLCL2 (phospholipase C like 2)
- PLEKHB2 (pleckstrin homology domain containing B2)
- PPARGC1A (PPARG coactivator 1 alpha)
- PTPRJ (protein tyrosine phosphatase receptor type J)
- PVALB (parvalbumin)
- PXK (PX domain containing serine/threonine kinase like)
- RCAN2 (regulator of calcineurin 2)
- RNF152 (ring finger protein 152)
- RTP2 (receptor transporter protein 2)
- SCIN (scinderin)
- SECISBP2L (SECIS binding protein 2 like)
- SLC43A2 (solute carrier family 43 member 2)
- SMIM34 (small integral membrane protein 34)
- SPIRE1 (spire type actin nucleation factor 1)
- ST3GAL6 (ST3 beta-galactoside alpha-2,3-sialyltransferase 6)
- STAP1 (signal transducing adaptor family member 1)
- SYT10 (synaptotagmin 10)
- TANGO2 (transport and golgi organization 2 homolog)
- TBC1D1 (TBC1 domain family member 1)
- TBC1D14 (TBC1 domain family member 14)
- TFCP2L1 (transcription factor CP2 like 1)
- THSD7A (thrombospondin type 1 domain containing 7A)
- TIMD4 (T cell immunoglobulin and mucin domain containing 4)
- TMEM116 (transmembrane protein 116)
- TMEM213 (transmembrane protein 213)
- TMEM38A (transmembrane protein 38A)
- TOPAZ1 (testis and ovary specific TOPAZ 1)
- TRIM50 (tripartite motif containing 50)
- TSPAN5 (tetraspanin 5)
- ZDHHC23 (zDHHC palmitoyltransferase 23)

Gene list: NRG3-AS1
